Gene set: Hyperventilation
Species: Homo sapiens
Database: Enrichr library PheWeb 2019
Set type: genes mapped to variants associated with a trait
Resource: http://pheweb.sph.umich.edu/

Genes (13):
TMC7, HTR3E, ADRA1B, COQ7, CAMK1G, EYS, TENM3, CUL1, CSNK1E, CTAGE1, HGF, SLITRK1, CDH9
